Organism: Drosophila melanogaster
Source: Gene Ontology annotations
Aspect: molecular function
Evidence codes: IEA electronic annotation

Genes annotated directly (1):
- Hmgcl (3-Hydroxymethyl-3-methylglutaryl-CoA lyase): enables, IEA

GO term: oxo-acid-lyase activity
Catalysis of the cleavage of a C-C bond by other means than by hydrolysis or oxidation, of a 3-hydroxy acid.
Identifier: GO:0016833
Synonyms: oxo-acid lyase activity; oxoacid lyase activity
Parent terms: is a carbon-carbon lyase activity
Child terms with annotated genes: hydroxymethylglutaryl-CoA lyase activity (1)
